Phenotype: normal protein phosphorylation during mitosis
Species: Schizosaccharomyces pombe
Database: PomBase single-locus phenotype annotations
Description: A cellular process phenotype observed in the vegetative growth phase of the life cycle in which the phosphorylation of one or more specific proteins is normal (i.e. indistinguishable from wild type) during mitosis.
Identifier: FYPO:0004082
Synonyms: normal protein phosphorylation during mitosis during vegetative growth; normal protein phosphorylation during mitotic nuclear division
Parent terms: is a normal protein phosphorylation during vegetative growth

Genes whose perturbation gives this phenotype (8):
- clp1 (Cdc14 family protein phosphatase Clp1): clp1delta (deletion, Western blot assay) PMID:15128870; clp1delta (deletion, Western blot assay) PMID:12546793
- dam1 (DASH complex subunit Dam1): dam1-T139A (amino_acid_mutation, Not assayed or wild type, Western blot assay) PMID:22375062
- fin1 (NIMA-like serine/threonine protein kinase Fin1): fin1delta (deletion, Western blot assay) PMID:12546793
- mph1 (dual-specificity protein kinase Mph1): mph1delta (deletion, Western blot assay) PMID:12546793
- plo1 (Polo kinase Plo1): plo1-1 (amino_acid_mutation, Not assayed or wild type, Western blot assay) PMID:12546793
- sid1 (PAK-like GC kinase Sid1): sid1-239 (amino_acid_mutation, Not assayed or wild type, Western blot assay) PMID:12546793
- sid2 (serine/threonine protein kinase (NDR family) Sid2): sid2-250 (amino_acid_mutation, Not assayed or wild type, Western blot assay) PMID:12546793
- swd22 (Set1C-histone-H3K4 methyltransferase complex subunit Swd2): swd22delta (deletion, Western blot assay) PMID:24945319
